Organism: Homo sapiens
Source: RegNetwork

Targets (7):
POLR2H, POLR2C, POLR2L, POLR2D, CTDP1, BTF3, MEN1

Regulator: POLR2B (RNA polymerase II subunit B)
